Noonan syndrome 1
Danio rerio, Alliance of Genome Resources disease annotations

A Noonan syndrome that has material basis in the PTPN11 gene on chromosome 12q24.

Identifier: DOID:0060578
Synonyms: Noonan syndrome type 1; NS1
Parent terms: is a autosomal dominant disease; is a Noonan syndrome
Evidence codes: IEA electronic annotation

Associated genes (2):
- ptpn11a (protein tyrosine phosphatase non-receptor type 11a): implicated via orthology, IEA based on PTPN11 (Hsa), Ptpn11 (Mmu), csw (Dme)
- ptpn11b (protein tyrosine phosphatase non-receptor type 11b): implicated via orthology, IEA based on PTPN11 (Hsa), csw (Dme)
